# PD228537

Organism: Homo sapiens
Source: Probes & Drugs

Targets (5):
- HSD17B10 (hydroxysteroid 17-beta dehydrogenase 10): biochemical pActivity 4.7
- RAB9A (RAB9A, member RAS oncogene family): biochemical pActivity 5.5
- TSHR (thyroid stimulating hormone receptor): biochemical pActivity 4.4
- NPC1 (NPC intracellular cholesterol transporter 1): biochemical pActivity 5.45
- KDM4E (lysine demethylase 4E): biochemical pActivity 5.05
